Organism: Canis lupus familiaris
Source: Gene Ontology annotations
Aspect: biological process
Evidence codes: IEA electronic annotation

Genes annotated directly (2):
- NOTCH1 (notch receptor 1): involved in, IEA
- ZFPM1 (zinc finger protein, FOG family member 1): involved in, IEA

GO term: mitral valve formation
The developmental process pertaining to the initial formation of the mitral valve from unspecified parts. This process begins with the specific processes that contribute to the appearance of the discrete structure and ends when the structural rudiment is recognizable.
Identifier: GO:0003192
Parent terms: is a atrioventricular valve formation; part of mitral valve morphogenesis
